Organism: Homo sapiens
Source: Harmonizome dataset Reactome Pathways 2024
Set type: pathway
Association: protein-pathway associations from curated pathways
Measurement: association by literature curation

Genes (58):
A4GALT, ARSA, ARSB, ARSD, ARSF, ARSG, ARSH, ARSI, ARSJ, ARSK, ARSL, ASAH1, ASAH2, B3GALNT1, B3GALT4, B3GNT5, B4GALNT1, B4GALT5, B4GALT6, CERK, CTSA, ENPP7, FUT1, FUT2, GAL3ST1,
GALC, GBA1, GBA2, GBA3, GLA, GLB1, GLB1L, GLB1L2, GLB1L3, GM2A, HEXA, HEXB, M6PR, NEU1, NEU2, NEU3, NEU4, PSAP, SMPD1, SMPD2, SMPD3, SMPD4, ST3GAL2, ST3GAL3, ST3GAL5,
ST6GALNAC5, ST6GALNAC6, ST8SIA5, STS, SUMF1, SUMF2, UGCG, UGT8

Gene set: Glycosphingolipid metabolism
Link: https://reactome.org/PathwayBrowser/#/R-HSA-1660662
